# Conotruncal Heart Malformations (Disorder)

Organism: Homo sapiens
Source: Harmonizome dataset DisGeNET Gene-Disease Associations
Set type: disease
Association: gene-disease associations curated from genetic association studies
Measurement: genetic association by data aggregation from genome-wide association and other genetic association studies

Genes (11):
- GATA6 (GATA binding protein 6)
- GDF1 (growth differentiation factor 1)
- KCNJ4 (potassium inwardly rectifying channel subfamily J member 4)
- NKX2-5 (NK2 homeobox 5)
- NKX2-6 (NK2 homeobox 6)
- PTH (parathyroid hormone)
- SLC22A10 (solute carrier family 22 member 10 (gene/pseudogene))
- SLC38A3 (solute carrier family 38 member 3)
- TBX1 (T-box transcription factor 1)
- TYMS (thymidylate synthetase)
- ZFPM2 (zinc finger protein, FOG family member 2)

Link: https://www.disgenet.org/browser/0/1/0/C1857586
